Disease: Alpers-Huttenlocher syndrome
Species: Xenopus laevis
Database: Alliance of Genome Resources disease annotations
Description: A mitochondrial DNA depletion syndrome that is characterized by a clinical triad of psychomotor retardation, intractable epilepsy, and liver failure in infants and young children, and has material basis in autosomal recessive inheritance of homozygous or compound heterozygous mutation in the nuclear gene encoding mitochondrial DNA polymerase gamma (POLG) on chromosome 15q26.
Identifier: DOID:0080122
Synonyms: Alper's disease; Alper's syndrome; Alper disease; Alpers' disease or gray-matter degeneration; Alpers diffuse degeneration of cerebral gray matter with hepatic cirrhosis; Alpers disease
Parent terms: is a autosomal recessive disease; is a mitochondrial DNA depletion syndrome; is a cerebral degeneration; is a liver cirrhosis; is a mitochondrial encephalomyopathy; is a Demyelinating Autoimmune Diseases, CNS
Evidence codes: IEA electronic annotation

Associated genes (3):
- aqp4.L (aquaporin 4 L homeolog): marker via orthology, IEA based on AQP4 (Hsa)
- aqp4.S (aquaporin 4 S homeolog): marker via orthology, IEA based on AQP4 (Hsa)
- polg.L (polymerase (DNA) gamma, catalytic subunit L homeolog): implicated via orthology, IEA based on POLG (Hsa)
